# negative regulation of transcription by RNA polymerase III

Organism: Bos taurus
Source: Gene Ontology annotations
Aspect: biological process
Evidence codes: IBA biological aspect of ancestor; IEA electronic annotation; ISS sequence or structural similarity

Any process that stops, prevents, or reduces the frequency, rate or extent of transcription mediated by RNA polymerase III.

Genes annotated directly (3):
- SETD5 (SET domain containing 5): involved in, IEA
- MAF1 (MAF1 homolog, negative regulator of RNA polymerase III): involved in, IEA; ISS; IBA
- PRDX5 (peroxiredoxin 5): involved in, IEA

Identifier: GO:0016480
Synonyms: down regulation of transcription from RNA polymerase III promoter; down-regulation of transcription from RNA polymerase III promoter; downregulation of transcription from RNA polymerase III promoter; negative regulation of transcription from Pol III promoter; negative regulation of transcription from RNA polymerase III promoter
Parent terms: is a regulation of transcription by RNA polymerase III; is a negative regulation of DNA-templated transcription
Regulates: negatively regulates transcription by RNA polymerase III
